promoting
Homo sapiens, Harmonizome dataset GeneRIF Biological Term Annotations

Set type: biological term
Association: gene-biological term associations from literature-supported statements describing functions of genes
Measurement: association by literature curation

Genes (1347):
GNGT2, HSPA8, TRAF5, RAP1B, SLC7A5, DIAPH3, IFNA2, MPO, LGALS9, CIZ1, PGF, SLC22A6, CD244, TUBG1, HOXD10, LAMTOR5, ATF6, LYN, ADAM17, ITGA5, AXIN1, LGALS3, FUBP1, SPAST, FOXC2,
CCR1, PCLAF, GOLPH3, GSTM1, OSM, FOSL1, MIR509-2, STMN1, TLR3, FAIM2, SRC, ARHGEF6, ADM, PI3, MRE11, PDCD4, TMPRSS4, IL7R, YWHAZ, WNT10B, SELENOM, PF4, PHLPP1, GSK3B, TNFSF12,
POSTN, PPP2R5B, MAPK3, COX5A, IL25, F5, FIBP, NR5A2, ADAMTS13, CPM, ERLIN2, WWTR1, PLD2, HINT1, LZTFL1, POLM, PDLIM7, MIR148A, NEDD1, CENPA, TRIM28, RTL1, VHL, SLC25A47, HMOX1,
ABCA1, TLX1, RAB43, GLI1, GPI, PLAAT3, TLE4, CD4, TGFBR2, TNIP1, PML, HOTAIR, ETV6, PECAM1, TMBIM4, TGFBR1, IGFBP2, LPAR1, IL27, MIRLET7A1, SNCG, SPHK2, DNM2, SPARCL1, NET1,
PTGES, FAP, L1CAM, ANXA2, JAG1, NAPA, PIM1, TNS4, NCALD, DEFA6, BMI1, EPHA2, SCUBE2, CD63, XKR8, POMC, SOX4, PIGF, IFI16, GREM1, CHEK1, FXN, TMEM74, IL1R1, HTR4,
VEGFC, EIF4EBP2, PES1, HSPB2, HDAC5, BCL2, ACTA1, FOXO3, RUNX2, GEMIN2, OXSR1, LILRA2, KCNH2, GADD45A, DSG1, TARBP2, ILKAP, CD34, UFD1, MIR222, LIN28B, COPS5, PLEC, ICAM1, GLI2,
FLOT1, CBX3, NOD1, MAOA, TSC2, TERF2, TFEB, ACKR3, RACK1, LAMA5, ERCC3, CHUK, CX3CL1, PDS5A, MS4A12, UBE2C, GSK3A, YY1, CHEK2, POU5F1, PROK2, NR5A1, NPEPPS, APC, RIPK1,
PAEP, ATM, MYB, EIF4E, NGF, ANAPC11, ELL3, MRC1, CCN2, RASSF5, ATF5, RAPGEF3, PLCG1, RELA, WNK1, AMBN, ARHGAP33, MIR221, MIR27A, ENHO, SMAD7, KIR2DL4, GHRL, IGF1R, GCM1,
DEFA5, CDC20, ATR, PSEN1, SEMA4D, HOXA5, EYA2, MT-CO2, MIR367, PRKCD, TAT, TNFSF13B, DSG3, HSPD1, CDX2, CDKN3, CLIP3, SCD, PSMD10, KPNA2, ERG, CCND1, TP63, KIR2DS5, FTL,
CEMP1, SERPINA1, ERBB3, TF, SGK1, SARAF, MIR196B, HDAC4, KDM6B, RPS6KB1, CSMD1, SYK, PPARGC1A, CXCL10, TRIP12, RNF216, STK4, CXCR5, HOXA10, TRIM33, NBN, ALDH1A1, TSC1, ARRB2, NPY,
PGK1, BIRC3, LAT, ANKH, MIR200B, SIRT6, NPM1, VDAC1, COX4I1, TUBA1B, CALCA, FASLG, MACROH2A1, ITGB6, HGF, MN1, MIR509-1, E2F4, BCCIP, CSF1R, PELP1, SERPINB4, GNAQ, BRF2, APOE,
RECK, CCNA1, PKM, CLDN1, BMP4, DDX1, CSRP3, AZU1, KHSRP, SLAMF1, MFN1, MTDH, RIT1, PRKACA, GADD45B, HDAC6, MIR107, MAPK14, EWSR1, UBE2B, DTNBP1, GP9, CD48, CASP8, EIF3I,
RASA1, SHH, RPL7A, MIR23B, GDF2, ITGA1, IL2, CXCR4, PRPF19, FRY, PDPN, CBX5, ABCB1, TJP1, EGFR, BRCA2, WNT2, PLA2G10, REL, LAMA3, HOXC8, FGF10, TGM2, PPM1D, HLA-DRB5,
MAPT, SELP, CMKLR1, CTNNB1, CTNND1, ANGPT1, HOXA9, SIRT4, MLH1, RCHY1, SDCBP, MIF, ZBTB33, NDRG2, RAD18, ARHGAP35, HCFC1, PA2G4, EPO, PLCG2, LCP1, INHBA, BMP2, TRO, HSP90AB1,
SCNN1D, SERPINE1, SRSF5, PSMD1, SUMO3, UBE2G1, FADD, MCRS1, BZW1, NUMB, TGFB2, GATA1, PYY, NPC1, PRKCE, BCL2L11, BAIAP2, DDR2, ACTA2, KLK5, CPD, MIR509-3, PMEL, ANKK1, ADRB2,
SUGT1, SOX9, IL7, RUVBL1, MIR106A, GPR65, LEP, CLK2, HIF1A, GHR, BTRC, GLI3, IDO1, FGF2, UCA1, FZD9, PRNP, ID2, CKS2, GRN, THBD, HDAC7, IL10, IGF2BP1, CCR2,
ATP7A, FLNA, YWHAG, ADRA1A, EIF4EBP1, RAF1, CRH, SLC2A1, AMER1, STAT6, POU4F2, ID1, KLHL15, IQSEC1, SMC1A, EPHA8, CREB1, SGMS1, FANCL, ITGB1, CTTN, IL22, CEP70, DNM1, VWF,
PTPN1, CEBPB, PSCA, TNFSF13, ALK, CHAF1A, TNF, PDGFB, IDH1, FSTL3, BBC3, RHOA, ITGB3, SNCAIP, TNRC6A, IBSP, SERPINA12, SNCA, CASP6, SMAD5, MIR139, SMAD1, JUP, SPP1, NFE2L2,
DKK1, L3MBTL1, POLB, PPP1R1B, CDC25A, ARFGAP1, GRB2, CREB3, IGF1, ATRX, POLH, E2F8, CCR5, TXNIP, TTC12, GSN, LY6K, SOX2, TERT, ZEB1, EFNB1, MTERF1, ITGB4, IRS2, HLA-DRA,
ROR1, NR4A1, GRINA, PICK1, MIR146A, ELN, RHOC, LRP1, CD79A, TTN, LGALS8, NTRK2, ANGPTL4, MIR1247, KIF5B, POU4F1, AIF1, MCAM, CCL11, MLLT10, KITLG, DAPK1, CTSB, DOK1, PRKCA,
ADAM28, FMNL2, XRCC1, DRAM1, VIP, PTK2B, MIR1226, ABCC4, VAV1, LMO4, ARID1A, CD47, LAMP1, MIR206, ILK, PARP1, CPT1A, MPP3, MXI1, LTAP1, IRAK1, XIAP, SALL4, HTRA1, FUS,
EPS8, MAP1LC3A, PTH, NEDD9, FGFR3, GNB1, DEFB103B, CCNA2, CTSK, IL12A, ARHGAP1, SPART, SON, DUSP1, ZAP70, NOS2, TNFSF15, CHIT1, MDM2, RTN4, ALOX15, AZI2, BIRC7, MECP2, SRSF3,
ERBB4, NCF1, CSNK1A1, RELN, KAT2A, BLNK, ADORA2A, DRD2, TIAM1, ATF2, MAPK12, GHITM, BMP15, CAV1, TIMP3, CASP3, TARDBP, HEY2, CDH2, PDGFD, THAP12, NPHS1, LAPTM4B, TGFA, LIMK2,
ZBTB16, ELANE, S100A8, BOP1, PTPN13, TMBIM6, RNF43, MIR106B, TMSB4X, HPGD, SUMO1, APOA5, BSG, CCN6, AIRE, GRK2, SCN5A, CNTN2, PSME3, SETD7, HOXB9, RAD9B, TSLP, DNTTIP2, PIK3R3,
SSRP1, HJV, CAMP, VTA1, PAX3, TGFB3, TPX2, KLF5, NOX4, POLK, CUL4A, RAD9A, ADGRE5, CXCL8, IL6, CD274, BIRC2, CP, VTN, PTGS2, CCDC8, MCL1, TRAF6, WWP1, NFATC2,
CD151, WIF1, GRB14, MMP2, ITGB2, INS, NMNAT1, CTSD, AXL, AKT2, HOXA11, CD44, POPDC1, AKT1, MAPK9, NPS, VPS53, PRKCZ, MIR125B2, PIK3CG, ABCB5, MAP4K3, CDK14, FLT1, ORC1,
MIR10B, PRKD2, MIR155, TP53BP2, S1PR3, EPAS1, ALKBH4, RAB7B, NOTCH1, ANGPT2, CTNNBIP1, LYPD3, PLD1, ABCG2, APP, NKX6-1, TIMP2, TMPRSS2, SMAD3, KIF18A, PTK6, EGR1, GCG, CDT1, STK38,
FGF21, SCARB1, SELE, SMARCA4, TYMP, ERBB2, MIR31, HIPK2, BTK, UBE2V2, SIRT1, NOX1, SIGLEC5, MIR182, IL11, BNIP3, ADIPOQ, NLRP3, TOPBP1, MYLIP, ING5, CES1, GRB7, IL9, MIR122,
PTPN11, CLOCK, HLA-G, MAGEB2, PER2, LTB4R2, MACROD1, ASPH, DEFB1, FLOT2, DLGAP5, NEK2, SOCS3, AP2M1, LIMK1, KDM4B, UBQLN1, RAP1A, LRP6, ESPL1, MCM7, CDC7, STAU2, POLQ, CCNT1,
TUFM, TWIST1, RETN, ANG, CCL5, COMMD1, ZFX, VGLL2, PUM1, MICA, PER3, CACNA1H, CXCL12, GNA13, ABL1, SNAI1, RAB5A, PHLDA2, HRAS, ANGPT4, CD8A, ZMPSTE24, UTS2, RABEP1, MUC16,
SH2D1A, OLR1, CDC34, CDKN1C, RHOU, RUNX3, LPA, MC2R, ANXA4, MSX2, PRKAB1, SLC16A1, CRP, IL4R, IKBKB, TAF6L, FBXO5, LAMP2, NUCLEOLIN, HSPA4, EPOR, MIR376A1, PLAU, LCAT, MUC2,
REST, SRGAP2, GIPR, CHD1L, RBM38, CDK1, RAMP1, STAT5A, CDK9, ECE1, ESR2, TMBIM1, PLG, CD36, SPRED1, HYAL1, GP1BA, HEPACAM2, PRTN3, MEN1, DDX39A, CARM1, CD28, PBX1, MIA,
SPON1, CCNB1, SUMO2, NOS3, HMGA2, ETS1, DNASE1, FERMT2, AURKB, DLX5, CDH5, CCL18, LINC00312, SELENOP, CUL9, MUC5AC, KRAS, MMP26, CDK2, EIF4G1, PER1, AATF, IGF2, CLU, SOD2,
KLK3, TFDP1, ITGA3, IGK, AGO1, NOL3, TNFAIP2, MIR452, ANXA1, FOXO1, TXN, HK1, CRIPTO, PTEN, KIF2C, IRAK2, TAGLN, PPARG, VCAM1, TP73, JAK3, MIR21, BCL2L1, PRLR, YWHAE,
NTN1, GGA1, MAPK8IP1, PRAM1, ZNF217, AKTIP, CD55, CYP19A1, CD5, PIN1, CXCR2, CXCL16, TNFSF10, NCOA3, REV1, OPRD1, NFE2, KMT2A, MUC1, CD209, CEP152, CPEB1, HTT, IAPP, SRSF1,
YBX3, SIM2, TGFB1, IL21, HOOK2, WWOX, MFN2, MSH2, BECN1, HMGN5, NVL, DACT1, CBX1, LCK, CXADR, PLK1, APOBEC3A, PKP3, E2F1, TRPA1, ITGA2, VAV3, FOXP3, ADAM9, AIFM1,
YBX1, FSCN1, F2, QRFP, MAL, SAA1, JUN, PRKN, SLBP, WRN, RHOJ, VCX3A, AOC3, ARRB1, CHI3L1, NMRAL1, TNFSF14, MET, BIRC5, AEBP1, CNR1, VPS52, ESR1, UCP2, ADORA2B,
HMGN2, CDCA7L, STAT3, LTF, PPIA, STAT1, GPNMB, ARHGEF2, NHERF1, IFITM3, CREBBP, HSP90B1, HOXB4, MMP13, MIR33A, CKB, GZMB, CAPG, CDKN1A, MIR20A, NOD2, SSB, CABP1, CSPG4, MTOR,
RHOD, PDX1, OTUB1, GBA2, AGER, MTA1, SRSF2, PKD2, TRAF2, LEPR, CD27, MYCN, DIRAS3, LGALS1, GNA12, NIPA1, SOCS1, PBRM1, PRKG1, CALR, WNK3, SGTA, DHX9, KDM1A, KLF7,
LDLR, MAPK6, VEGFD, ABCC2, TYMS, CALD1, GCLC, KCMF1, E2F5, SIX1, KAT6A, CPE, ELAVL4, ARHGEF1, GDF15, AQP1, PRDM1, IGF2R, WEE1, WT1, SURF1, MYD88, PCNA, MIR200C, MIR181B2,
YAP1, DLL1, RB1, MEDAG, HEBP1, HBEGF, ACTR3, VEGFA, FOS, ZFP36, RBBP8, CLCA1, SDC4, SOD1, SENP3, NANOG, SOCS6, TRIM59, AQP5, BCAS3, IRF3, SORL1, MMP7, ROCK1, NRG1,
BRCA1, MMP14, BAX, PRKCB, S100A9, FUT3, PAWR, CEP63, MIR18A, DYRK1A, HSPB1, HDAC9, IL13, PTTG1, MMP9, BMP7, AVPR1A, NODAL, CETP, HACE1, CCNE1, CABIN1, B4GALNT3, NEWENTRY, SENP1,
DAB2IP, AREG, THRA, ATAT1, MIR941-1, DVL1, NEDD4L, AFDN, CSF3, PITPNM3, CD40LG, IL23R, IGFBP4, DDX60, CDKN1B, NT5E, ZKSCAN1, PIM2, MIR126, STK24, PTK2, CD70, EIF2AK2, PLA2G7, SDC1,
CRK, PDCD6IP, ILF3, IL1B, PRL, TLR2, TPPP, WDR1, TNKS, ASNS, STK3, SULF1, MAPK1, WDR35, CACUL1, KDR, MIR145, DEPDC1, BPI, SPARC, PDCD5, DAPK3, S100A10, UBE2L6, AXIN2,
XAF1, EGFL7, MYC, ARHGEF15, UBB, LOX, CENPF, APC2, IL17A, STK11, IL18, ACTN4, TNPO1, TP53, STIP1, FOXA3, MIR96, APOC1, RAD51, EGF, MEIS1, RELB, DDX6, AMD1, DDIT3,
NOSTRIN, GPER1, CTHRC1, HDAC3, FYN, PDGFRA, WNT6, SLC15A1, F2R, MBD1, ERAP1, KLK1, RIF1, ITGA6, UBE2I, MARCHF5, CIDEB, STK39, CGB3, RDX, CCN1, RHOQ, THBS1, MIR130A, EIF2S1,
CCL7, FLI1, PLCB2, STUB1, CD24, ANAPC15, RAB11B, F2RL1, MMP1, PPP1CA, UBE2A, IL33, STK38L, MIR24-1, TNFRSF13B, RUNX1, MST1, DVL3, RAB27A, ITGA4, AFF1, SKIL, DDX43, TRAF3, SERPINB2,
FAS, IL23A, NAMPT, ACTR2, CXCL5, SMAD4, AJUBA, CCKAR, PIM3, CD8B, MYRIP, EDN1, NCF4, SCG2, AGT, MED19, ELAVL1, USP22, RASSF1, FHL2, PGR, AFP, PITX2, NFKB1, BTC,
IKBKG, EIF4B, CD14, CAV2, HK2, SH3GLB1, RAC1, GHRH, RAB7A, KAT5, BRS3, PTPRC, HNRNPD, ANXA6, EDNRB, AURKA, TLR4, DIDO1, KAT2B, PAX4, CXCL11, CHKA, DNM1L, SETMAR, CTBP1,
AGPS, TAMALIN, PRKCQ, SGK3, DVL2, MIR153-1, CCL2, F10, XBP1, NUP98, PLA2G3, MIR181B1, VPS54, SOD3, FXYD5, PSENEN, SRF, VASH2, RAB4A, CDC42, NOTCH3, CCKBR, PLAUR, ITGAV, TCF7L2,
USP17L2, FLT3, WASF1, HSF1, GDNF, DICER1, PPP1R13L, PIK3CA, MSN, RAB22A, IL15, PTPN14, BCL2L10, F3, MIG7, CKS1BP7, TAC1, PROCR, TNFRSF11B, PCDH7, MTHFR, CAMK2G, CTLA4, MAGEC1, F9,
MYEOV, MIR376C, SPOP, HSPA5, MIR204, XRCC6, MME, AVPR2, CCNG2, TNFAIP3, ERBIN, ARHGDIA, ITCH, CDH3, MIR301A, CDH1, KLF4, SHC1, PGRMC1, NPLOC4, IL4, PIAS4, SKP2, MIR138-1, SMC3,
APOA1, MT-CO1, AR, BAD, IFNG, BGLAP, OPRM1, NF2, MUC4, LIMS1, H2AX, DDB1, FOXM1, MIR423, PTPA, RIPOR2, PALLD, SPHK1, ADRB1, CUL4B, HOXC9, PRKDC, EBAG9, TFF3, IRAK4,
MAPK8, DNAJC5, IQGAP1, FN1, IFIT3, WNT11, TRPV5, THG1L, CDKN2A, AGAP2, EIF2AK3, MIR203A, MBL2, MIR429, WNT3A, CLEC10A, S1PR1, EP300, TNFSF4, ITGA2B, IGFBP3, FGFR1
